# ZNF672 (zinc finger protein 672)

Organism: Homo sapiens
Source: ChEA3 tissue library, other lower GI
Content: genes co-expressed with the factor in samples of this tissue

Co-expressed genes (300):
FASTK AKR1A1 MAF1 ECHS1 PGLS NR1H2 EDF1 WDR13 CISD3 SSU72 FAM234A EBP TRIR MVB12A MBD3 SIGIRR CIAO3 LYPLA2 TECR MTG1 HMG20B COPE SLC33A2 TBL3 RALY
OAZ1 NCAPH2 GNB2 TMEM219 FASTKD4 COX7C GUK1 MCRS1 HDHD3 CFL1 POLRMT RPS19BP1 CDC37 MPST ATP6V0B JTB FKBP8 TUBB4B EMC10 ZNF513 LSM4 COX6A1 C19orf53 GPR108 BCAP31
ID3 MAP2K2 NMRAL1 PRELID1 TRPT1 PCBD1 PTPA YJU2B IER2 CIB1 SPPL2B SURF6 STRA13 RPS15 GNG5 ERP29 TCF25 HSF1 RBM10 AURKAIP1 RPS28 ATP5F1D DHPS ARHGDIA SEC13
SMDT1 PRDX5 CORO1B PRKD2 CLPTM1L RNF167 HINT1 CPTP COX4I1 ATP13A1 SDF2L1 UQCR10 YIPF2 PPDPF NDUFA2 FAM32A NAPA MRPL38 CLASRP SHARPIN VPS28 FKBP2 THAP7 OXLD1 ARF5
RHBDD2 ADCK5 GTF2F1 PIH1D1 ATP5IF1 AUP1 PRKCSH OCEL1 DDX41 THOP1 RFX1 COX6B1 SPHK2 NDUFA13 CLTB MIEN1 TUSC2 GFUS AJM1 ARFGAP2 CENPB SCRN2 FARSA SF3B4 CDK2AP2
SELENOW RBCK1 SPSB3 DYNLRB1 SIRT6 CDK11B UBL5 ASPSCR1 PTOV1 UQCRQ IDH3G MRPL41 MIF MRPS7 XAB2 IRF7 POLR2J CHMP2A RHOT2 RAMP2 RABEP2 COX5B SNU13 MRPL34 MAP1S
CHLSN NDUFB10 ALKBH7 MTND4P35 RPL27A NDUFS5 COASY MVK RPL36AL RPL36 GPS1 SRP14 PQBP1 SNRPD3 FBXL15 ATP5MF ESS2 CRIP2 GMPPA C1orf35 SSNA1 CCDC12 COX8A ATP6V0C ABHD14B
ZNHIT1 PPP2R1A PDAP1 DCXR SF3B5 FAAP20 KDELR1 MED16 FMC1 PHPT1 YIF1B PLEKHJ1 COX7A2 NSUN5 ATP5MG BUD23 DDA1 METTL26 AP3D1 PHLDA3 MRPL55 COA3 NAGK RHBDD3 SERF2
IDH2 BCAT2 IRF3 TUFM COMMD4 INO80E RANBP3 KIF22 NUDT8 SGSM3 BAG6 POLR2I DYNC2I2 ZFPL1 LENG9 SNRPA NANS DDT CLTA FZR1 PTGES2 GSTK1 NME3 PPP1CA NAPRT
GSDMD CSNK1D TMEM258 SCAND1 FAM50A FAU MOB2 ATP5F1E ALG12 MRPS12 GMPPB SLC25A1 UQCRC1 TMEM175 DUS1L ATP6V1F RAB11B BRF1 CST3 SSR4 EIF1 ATP5MC2 ANAPC15 ZNF598 SLC35A4
MRPS26 DNAJB1 MTCO3P13 BLOC1S1 LMAN2 NHERF2 NDUFC1 GIPC1 ARPC1B TMA7 MRPL23 MRPL28 INTS11 OTUB1 ELAC2 ARFIP2 CITED4 RBM42 DDX39A UBE2M ATP5ME PRR14 TXN2 BSG COX17
CDK5 POP7 DEGS2 NDUFA3 PSME1 RPL23A NDUFB8 RELA LRWD1 NDUFB7 UBXN6 SGTA PEX6 DYNLL1 SDR39U1 HMOX2 MCRIP1 TPI1 DDX56 TRMT2A VPS4A PRKRIP1 RABGGTA CSNK2B STAP2
